Organism: Danio rerio
Source: Alliance of Genome Resources disease annotations
Evidence codes: IEA electronic annotation

Associated genes (1):
- wdr35 (WD repeat domain 35): implicated via orthology, IEA based on WDR35 (Hsa)

Disease: cranioectodermal dysplasia 2
A cranioectodermal dysplasia that has material basis in compound heterozygous mutation in the WDR35 gene on chromosome 2p24.
Identifier: DOID:0080804
Synonyms: CED2
Parent terms: is a cranioectodermal dysplasia
